Organism: Homo sapiens
Source: Harmonizome dataset Klijn et al., Nat. Biotechnol., 2015 Cell Line Gene Expression Profiles
Set type: cell line
Association: gene-cell line associations by differential expression of gene across cell lines
Measurement: gene expression by RNA-seq

High expression (883):
PRR4 YWHAG TMEM81 TMEM209 ZKSCAN5 SEM1 TSGA13 MIR4754 RBBP5 OPN1SW TSC22D4 SRGAP2 ADIPOR1 SLC4A2 DDX59 ADAMTS4 UHMK1 DACT3 UBE3C PRH1-PRR4 SLC37A3 PLOD3 GALNT11 RO60 CHST6
GAL3ST4 TBC1D4 LUZP6 MTPN COPG2 IFT56 RHEB INE2 TCAF2 CA5B CDK5 AP1S1 ZCCHC17 NHEJ1 CDC73 VGF ZNF441 AHCYL2 TNPO3 SAMTOR DUSP12 POM121C CNOT4 STK11IP CDK2AP1
PYROXD2 TMEM168 PHLDA2 CSRP1 PSMC2 CSRP2 MGC27345 TAGLN2 ZSCAN21 DSTYK MEPCE BFSP1 SOX13 SCARB1 CPED1 CALU STMP1 PPP1R12B ADCK2 SDHC CASP2 UFC1 GTF2H5 LOC100133091 STRIP2
PHLDA3 DNAJB6 MAGI2 DLD ZSCAN25 ARL8A ATP5MF LOC100294033 TMEM242 SRGAP2B ETNK2 STPG1 PSPN ATP5MF-PTCD1 CAMSAP2 CUL1 NDUFB2 SYPL1 RABIF IPO9 RFC2 POM121 PDAP1 LOC399900 MDFIC
GLRX2 ARPC1B TKTL1 IMMP2L CCDC50 ALKBH4 UBE2T LMNA NUB1 SLC35B4 SLC41A1 SRI SLC12A9 COPA ZNHIT1 GNB2 LAMTOR4 PNPLA8 DYNLT3 TACR2 PRKAR2B ICAM1 MIMS1 TMEM183A ARHGEF11
GCC1 NPC1 CFAP126 SLC35A5 EIF4H ARPC1A ZC3H7A DYDC2 S100A3 ATG9A LOC728715 IFI16 ESYT2 COL11A2 GTF2IRD2P1 RNF2 NES ZNF746 NDUFB2-AS1 LRP12 MIR658 SPRY4 QDPR NCSTN TIMM17A
LRGUK POLR2F RNPEP ZC3HC1 PRKRIP1 NOM1 PMP22 LOXL4 KLF9 MIR4653 NCAPG2 ABCF2 RNF145 LOC100128077 ATP2B4 ANKS1A MREG BAZ1B AGAP3 SPRY2 LOC283588 ORC5 ADGRG2 KLHDC10 TMEM140
SNRPB2 SYNM PRG4 TAMALIN BECN1 CPQ ACVR1 PTPRG-AS1 MOSPD3 CLDND2 LOC653739 UBE2H SRPK2 MKRN1 MKLN1 BRI3 PDXP ACSL3 TP53TG1 TSPAN14 SSBP1 CROT ANKRD54 GLUD1 DYNC2I1
BPNT2 PRR7 NDUFS2 TMTC2 PAXIP1-AS2 TMEM109 ZNF282 ENO1-AS1 NMNAT1 MIPEPP3 ZNF827 LOC338667 STIM2 KIRREL1 NFATC2 PCDHB9 GSN WNK4 NDUFA5 TRIM4 SPRED1 MIR3911 CHPT1 TMEM158 NOTCH1
LOC100630923 SERPINE2 B4GALT6 FZD1 GDF11 RBM28 TFB1M CHPF EPHB4 SNRPE ELOA-AS1 LOC100506136 CHSY1 PARVB ZNF654 SLC27A1 PCDHGA11 IGSF8 CHCHD3 CNPY4 ETV3 TRAK2 NIPAL3 TRIM9 CYP51A1
SDC3 BRME1 MIR635 MFGE8 TEX264 SNX1 ST7-AS1 BUD31 TMEM231 RAB11B-AS1 DEDD MORF4L2-AS1 IMPDH1 SDCBP ADGRG1 CBLL1 MTERF1 FBXO7 VKORC1 INPP5F WDR91 PFDN2 CLDN20 RCAN1 LANCL1
CNTD1 TMEM121 SULT1A3 WASL GMPR PDK1 PCDHGB5 ATP6V1F CSPG4 TP53I11 RFTN2 FZD7 POLR2J LOC100129148 PLOD1 TPR TCAF1 BCAP29 PCDHGA7 SAAL1 BHLHE40 MSH3 FREY1 HLA-DMA EMILIN1
PTCD1 PCDHGA1 CD63 TMCC2 ZNF394 NEK1 POTEJ B3GNT7 DLEU1 CREBL2 DDIT4 SEMA3B PCDHGB1 CARD19 ETV3L SYCP3 ATF6 LINC01963 AFAP1L1 IFITM2 PCDHGC3 PCDHGB4 LOC100506985 PCDHGA6 SUMO1P3
PCDHGA8 PCDHGA9 FBXO24 PCDHGA5 POLR3G VPS50 PCDHGA3 PCDHGB6 ATOX1 DTWD2 GLCE PCDHGB3 POLR3H SDHAF3 MYH10 PCDHGC4 GPR19 MIR4685 PCDHGA10 EMP3 ACSBG1 AK4 PCDHGC5 PCDHGA4 RELL1
SLC67A1-AS PCDHGA2 SLC25A40 KCNJ13 LRRFIP2 CERT1 TNC ITGA10 IMPA1 ZBTB10 PCDHGA12 ZBED8L PCDHGB2 THEM4 BAIAP2L1 ZNF398 TPMT SNORA2C POTEI CYP51A1-AS1 MBLAC1 METRN GPR3 SHC4 PCDHGB7
KHDRBS3 FAM86DP LOC100506544 PRNP PEA15 RCAN3 SPON2 HMG20B TRAF3IP2 PTPN12 MAFF CDON ZFP91 LOC100132215 PFKFB4 NDUFA6 GAS2L3 KMT2E-AS1 TEKTIP1 RAB11FIP2 FMC1 RNY5 DNAPTP3 TRRAP SLC25A44
CYP27A1 SEMA6B ANXA5 TTC5 CD59 NUP205 PKIG PTPA SNX10 STXBP1 ARMC5 LINC00997 P4HA1 TMEM9 PEX19 CHADL ETV1 BBS5 ZNF697 TRIOBP F12 MOSMO CFAP45 CASD1 CEP41
DUSP14 MRPS33 BNIP3 LSM8 USP21 TBC1D7 FIP1L1 LOC100506713 MAPDA HEY1 LPXN HK1 ITGA9 FCER1G NINJ1 SLC24A5 TMX4 PDCL3 CLCN3 NRP2 EVI5 NFATC1 GDF15 ITPR1 DOCK10
MIR1291 S100A1 WDFY1 AGK TYMSOS BUD23 EIF2AK4 GPM6B SMC5-DT SLC18B1 CHCHD6 STAG3 SEC14L1P1 LRATD2 SNTB2 CNTF RNASEK PMM1 UGP2 SLC26A4 SSH1 SGK3 USF1 RSPH9 LRCH4
PDZD7 VAMP7 PIK3C3 LOC100506562 PCDHB10 MIA-RAB4B CRTAP ZFP91-CNTF HSPA12B KAT2B ZNF212 EGF ZNG1E PDIA4 ELK4 MLANA KLHL20 PGAP1 ATXN7L1 F2R EFR3B TCTN3 PLXNB3 RDH11 POMZP3
C8orf44-SGK3 TDRD7 FAM167B EPM2A PRMT2 CAPZA2 MFSD12 B4GALT3 TMEM183BP CYB5R3 GPATCH4 HPS1 POP7 NT5DC3 RINT1 LOH12CR2 IGF2BP3 FIS1 ZNF777 PIP4P2 PON2 MIR93 ZMAT3 C16orf95 TXN2
KIF14 IGFBP2 RMC1 CALD1 ZCCHC24 KLHL12 MAP3K6 ITGB5 LOXL3 FNTB CD99 SASH1 CD109 PACSIN2 MITF LINC00673 SPTSSA FOXD2 PRKCSH ULBP3 TGDS HOXB7 IFITM3 SYNGR1 CA5BP1
LOC100506674 PRR34 PTGFRN SLC26A2 TMEM237 LDHA DLX1 OPHN1 SLC25A17 TOM1 TBC1D10A TNFRSF19 LIMK1 PTMS MAN1C1 RPS6KA5 ETV4 SEMA4C PHACTR1 BCL2A1 STK10 DBF4 SAP30 LOC654841 TTYH2
PITPNA STOM CLMN SGK1 PTAR1 SYNE3 PRDM10-DT BOLA2B WEE2-AS1 NRCAM TECPR1 C1orf216 ALAD CD74 DCTD MYO5A PPP1R15B CHAMP1 S100A6 ZNF425 ZNF575 BCL9 LOC100130705 PUS7 LOC100335030
SNAI1 MIR639 TSPAN7 TMEM87A PGK1 POT1 MIR671 PCDH12 HOXC6 LINC00310 UBTD1 TYMS PREP LOC646778 SHISA4 TRPV2 PPFIA4 TNS2 BPGM NAPEPLD GPAT3 GPR137B TGFB3 ST7-OT3 SUFU
NRXN2 SPDYE3 AKT1 SLC15A3 ANKRD44 HSPA6 RAB8B TFAP2C FITM2 ALDOA GDF1 BAIAP2L2 THBS2 ARSB ABCG5 CRELD2 LGALS1 FMN1 OSGIN1 TRIB1 KCTD15 NDRG1 S1PR2 MAPKBP1 ERO1B
ETV5 TPI1P2 BACH1 GNB5 CIMIP7 LOC339666 ZMYND12 WIPI1 RPGR NEDD4L ING3 ZNF322 ABHD2 TMEM60 TXK CYREN WDPCP LIPA SHMT1 DOCK7 HSPB1 CPEB2 IGSF3 NUP50 TMUB1
HAPLN3 SLX1A-SULT1A3 LOC100129518 FAM222A KANK2 RPL23AP7 SGCB ARLN POP1 SLC45A3 FOXD2-AS1 ELP6 SAMD13 SPRED2 OAZ2 NRL TCAP THAP5 MELTF-AS1 TMEM17 TTC23 CDKL3 PCDHB13 EPHB3 EHBP1
ZNF106 STAG3L2 SPATA13 CNIH2 MAGED2 MOB1B GPR137 CCDC85B ST7 ACOT7 CERS1 NUBP1 DNAJB2 EZH2 USP53 IL13RA1 KREMEN1 TAF6 TMEM53 SLC6A8 CTNNBIP1 GPNMB MSMO1 CDK19 ZBTB41
PYGB BCL7B LAPTM4A CRIP2 TRIM2 LOC100289561 TSC22D1 CDKN1C L3MBTL2 PRKAR1A VDAC1 TMEM120A H2AC12 RHOQ STRADB AMOT RNASEK-C17orf49 BMPR1A CFAP410 ZNF800 UBQLN4 MT2A MIR1182 TTLL4 HESX1
TFPT SNX30 ATP6V0E2 LARGE1 AEBP1 MPZ LOC100130357 H19 RPS27L ACP5 TMEM253 AMD1 PMS2P1 CPS1 CCNE2 LDLRAD3 AKAP6 RARB SND1 ZSCAN16-AS1 ARHGAP5-AS1 RAB28 CREB3L2 TMEM229B DOCK4
KCTD17 GALNT7 SCFD2 PRRT1 LAMB1 FMNL2 CCDC39 SEC14L2 PMS2P2 C1orf21 HLA-DMB AP1S2 AKAP7 NUCKS1 ALDH7A1 NQO1 METTL2B SHROOM2 TBC1D19 TUBB3 ZDHHC14 RAB2B ACHE TIGD4 RAP2A
LOC100506114 ZCWPW1 MCM4 LOC100287808 LUC7L2 PTPRJ SNX31 EGLN1 SLC38A6 EFCAB10 PRR7-AS1 GRAMD4 PPIL3 ARNT2 MAD2L1BP KLF10 SKIC8 INSIG1 DCTN4 MIDN H4C16 ALDOC FHDC1 ZC3H11A MYLK4
GTF3C6 OPA3 WWP2 PRR34-AS1 MPG PTGR3 ITPKB PAXIP1 CPSF4 PLEKHO2 WASH3P EXOC4 CHURC1-FNTB IGFBP7 CARHSP1 AOX2P LNX2 ABI2 NHLH1 COL9A3 NSRP1 TMEM128 ADAT1 IL1RAP FCRLB
PHLDB1 SGCE LOC100128979 SLC61A1 SPSB1 LNPK ANKRD28 HACL1 TLE1 DCAF8 MINDY4 POPDC2 TSHZ1 SMAD5-AS1 RHOB DAG1 TMEM191A FAM89A SLC13A3 GNG7 KCNN4 ARPC2 CCSAP TERF2IP LRRN4CL
TTC19 ARHGEF3 LOC100293044 FYN LHFPL2 SMPDL3A LZTS2 SLC9A1

Low expression (699):
JMJD4, LOC100130093, WDR88, C2orf68, TMEM44-AS1, LAGE3P1, TBC1D3, LOC439994, PIGO, FOXRED1, SERP1, GAPDHS, PPP1R10, GSDMB, JTB, LOC729088, PDZD2, AKAP19, SNAPIN, ALPK3, CPSF3, FANCG, NPC1L1, LOC100288069, SIK3,
ADAMTS13, GUCA1B, CCDC69, SYNE4, ARHGEF39, SFXN1, PRKX, AKAP5, SMCO4, GPR35, APH1A, COQ5, SCARNA16, HPD, RBKS, ATAD1, LDLR, SUGT1P3, EIF2AK1, AIG1, LOC399491, ZNF620, FAM120AOS, ZNF48, GALT,
MMP11, TMCO6, ANGPT2, EXOSC3, TUG1, FAM186B, TOP3B, D2HGDH, NFX1, CLSTN3, RBM39, NUTM2A-AS1, LINC01176, PLPP6, DDHD2, SORBS3, CCM2, TLCD1, SNORD6, YME1L1, GIGYF2, TMEM141, EBLN3P, STOML2, SNORD50A,
LOC100289098, INSRR, TMC2, POLL, MYO15A, MIR17HG, CIAO1, ECHDC2, TIGD1, CFAP251, SUSD1, PPIL6, MKRN2OS, NINL, ZNF76, FBXO36, RIPOR3, C4B_2, ASIP, ZNF669, LARP4B, RECQL5, DCAF12, NAAA, ZBTB32,
DICER1-AS1, METTL23, SMG1P7, JMJD1C-AS1, MAPK8, SMPD2, UBAP1, FMNL1, MYLK3, PHYKPL, GBA2, ACAD9, NBEAL2, SNORA25, AK3, GNRH1, SEMA4D, YWHAQ, MSS51, CENATAC, DCAF10, LINC00957, CAGE1, LRRC8E, MRPS16,
CES3, ANKRD49, ASB1, C1RL-AS1, LOC100506499, THTPA, COPS7B, FGD5, CCDC154, IL4R, SLC27A5, SMIM19, RPH3AL, NARF-IT1, COX7A1, LINC00933, LOC100506379, PATJ, CREB3, SNORD119, ISCA2, ZNHIT2, CAB39, PTEN, TBL3,
CEP295, TRIM17, ANAPC7, TRAPPC12, NDUFA10, FGF18, AGAP6, BCKDK, FLAD1, CRYGS, TASOR, NRARP, KCNK6, ERLIN2, LOC100134822, LOC100130428, SCARNA15, SLC15A2, SYMPK, GOLGA2P5, ZPR1, TLDC2, PLXNA3, METTL22, HSDL2-AS1,
PI4KAP2, CYP2D6, TET3, CCDC6, SEPTIN2, OCLN, C4B, ARHGAP27, MRPL58, TMEM223, HINFP, UBAP2, NUCLEOLIN, PLPP5, INO80B, KNSTRN, ZKSCAN8P1, NT5C, DDX5, PARG, VPS9D1, NPEPL1, ZNF233, CCDC142, SQOR,
MICAL2, MAPKAPK5-AS1, CCDC57, NSD3, ANKLE2, EPHA4, BCL6B, ACAD8, LINC01465, RBP5, MLLT10, RNF170, SYNGR2, CBY3, OGT, KLHL31, ZNF646, PSIP1, CXADR, MSMP, STX16-NPEPL1, LINC00987, DIDO1, SNORD88C, YIPF4,
TMEM238, XPOT, RBM44, TRIP12, LOC100133331, DNASE1, SIRT7, RGP1, ALOX12B, CCAR2, MT-TR, C4A, ST6GALNAC4, SAMHD1, GTPBP2, PADI2, RPP38, HERC2P2, RBM15B, WAC, ZBTB5, NRG4, NUP85, TGM1, DIS3L2,
ATG16L1, ABHD18, SNORA1, ZNF839, PTGR2, ZNF844, MITD1, THBS3, SIGMAR1, DCDC2B, RNF214, ACP1, DRC12, RAB3GAP2, ARHGEF19, SH3GLB2, MIRLET7D, LOC100131564, NBR2, RPL13P5, COG4, LOC100287329, WAC-AS1, DNAJB13, DDC,
ITGB1BP1, LETMD1, ARHGEF4, VPS13A-AS1, MIR4691, SLC5A10, LOC100132287, ASS1, EPB41L4A, MIB1, OPLAH, SEMA3G, CCDC88C, FOXN3-AS1, MFNG, SNORA71C, STPG3-AS1, KIF9-AS1, CATSPER3, GSDMA, KANSL1-AS1, SLC35H1, SIK2, STXBP2, OCIAD2,
GREP1, HSPA14, A4GALT, LOC100507053, CEP95, VWCE, FUT1, YY1, EIF2S3, RPS6, LOC100130157, NDUFAF3, TBC1D30, ZNF91, C19orf48P, PEAR1, DUSP28, VKORC1L1, CDC123, PTK2B, TM4SF19, LINC03040, CLEC4A, ANO9, APTX,
VPS13A, ZGLP1, RAB24, PIANP, DOC2A, PARD6A, SACK1G, MTERF4, ANKAR, CD72, SLC25A10, DNAAF2, CCDC25, RAB30-DT, AIMP2, SLC35F2, ZSWIM1, ZNF609, WDR73, ARL5B, ZBED5, APBA3, BMS1P4, MVB12A, BID,
MOCS3, TMEM38A, PREB, MED22, TERF2, ELOVL7, UBR2, LOC100147773, DCUN1D5, RBM17, LOC554206, E2F5, INO80B-WBP1, ZNF493, STX1B, MBTD1, ZFP62, DGKD, SF3B1, USP43, STEAP2, CENPV, DPAGT1, PPP1R7, PYCARD-AS1,
CWC15, GMEB2, ZFP69, AGAP5, FBF1, WDR27, SNAPC4, NPIPA3, CHTF18, GKAP1, WASHC2A, THUMPD3-AS1, ORC3, ENTPD4, PHACTR2, BDH1, ARFIP2, PARGP1, PLB1, TMCC1, RPP25L, ZNF239, INTS6-AS1, NLN, CD4,
LOC100506314, ERFE, DDX56, JMJD7-PLA2G4B, MARCHF1, STK25, DNAI7, MPI, MARVELD2, ZC3HAV1L, ERMAP, LOC81691, NUDT5, FER1L4, DNAH11, FAM227A, GSR, ADAR, CDK9, CCT4, THAP4, EIPR1, SPATA7, LTA4H, JMJD1C,
ARHGAP27P1, NEBL, RPS6KL1, SLC2A4, TTC16, EPN3, CELF1, EMG1, RAD51-AS1, MIR3064, FBH1, METTL1, FOXO6, LOC100507501, LOC441124, EML4, UPF2, USP15, SGMS1, SIKE1, NOL10, SOAT2, NDUFB5, PAPSS2, FLOT1,
KLHL35, NAXE, ADK, HMBOX1, TUFT1, TASOR2, FNTA, SCAND1, SLC22A23, HSD17B1, PLPBP, CWF19L2, PCED1A, NAA50, MUTYH, PUS7L, CCDC191, NCOA3, ABHD16B, PKP2, HARS2, GET4, DXO, SCRN1, AHSA2P,
SNAP47, NELFE, PLEKHJ1, MIF4GD, STAC3, ADAM8, SSU72, ATPSCKMT, ZNF692, CRACR2B, EIF4E2, FAN1, PLEKHA7, LOC100130548, CDK5RAP1, PPP1R21, FBXO4, ZNF718, HNRNPF, CREBZF, RSRP1, PCIF1, NOTCH3, ANKRD26, POLG2,
SNORA21, MRPL52, EAF2, SEC61A2, TRA2A, CRYBG2, AUH, PABPC1L, SNORA17B, C2CD2, ZNF815P, BCL2L15, NRDC, ZDHHC11B, ESCO2, RBM4, TEPSIN, TIMMDC1, TRMT2A, GTPBP4, OLFML2A, RUBCN, CCDC7, ATRX, CTBP1-DT,
VSIR, GLS2, MUS81, MRPS22, GID8, PASK, PPP2R1B, RPS7, FOXP1, RNASEH1, LOC100287015, MRPL53, GCNA, TOP6BL, TPT1, ANKMY1, NEIL1, MAP3K21, KAT14, OTUD3, ATG4B, EPB41, LMBRD2, VDAC3, PUM1,
ADAP1, CDCA7L, ITCH, NODAL, INO80E, TAF10, KAT8, SNORD42B, KLHDC2, C7orf25, COCH, CEP164, SPSB2, BMS1, BCAS4, PROB1, CNOT7, TNFRSF10C, OBSCN, CRLF1, SKIC2, CLK2, ZNF451, FN3K, ZNF740,
CCDC90B, TFCP2L1, PRKAG2, ATP2A3, TIMM23B, C6orf120, NR1H3, DDAH2, NFATC2IP, KDM6A, CTPS2, DLG1, SELENOP, MED17, LOC100268168, RPL35A, CAPN10, FLOT2, MUC4, CAMLG, FAAH, CCDC24, TAFAZZIN, CBL, PRKCI,
ACSBG2, NUP133, SCRN2, CREB3L4, LPAR2, RNF44, MMP19, TMEM185B, LOC100133315, MYL9, NACA, ZNF691, LOC729737, LINC00999, IKZF2, HECW2, MELK, RFNG, TBC1D10C, LOC645513, ZNF488, C1RL, TFAM, RPP38-DT, RPA3,
IL32, DENND4C, SLC4A1, PCED1B, PSPH, ALDH6A1, FUBP1, MRPL12, CISD1, PAN2, ANKHD1, MIR3934, LTO1, MT-TG, VPS52, ZDHHC6, NCOA4, SNORA32, ALDH2, RBM47, DNPH1, NFKBID, EOLA1-DT, KAT6A, PTBP3,
STAP2, SULT1A1, CCNL2, NUP210, EEF1G, POGK, LHX4-AS1, HDLBP, USP40, TIRAP, ZC3H12B, PPM1M, ZNF853, TIMM8B, SYT12, ZSWIM4, UBE2D1, BAG2, SLX4, ANKHD1-EIF4EBP3, NLRX1, NHS, IRAG1, TDP2, LRRC20,
PXMP2, CCDC107, CHAD, RUVBL1, TTC7A, FBXW9, PDXDC2P, USP34, HSBP1L1, RASL10B, CHDH, PALD1, CDC42BPG, PDGFB, LOC646021, TIMM23, CARMIL2, SLC9A7, BOK, ABAT, TIGD2, TTC9, DDX46, HOOK2

Set: C32
